19204204-SupplementaryTable8
Homo sapiens, Harmonizome dataset GeneSigDB Published Gene Signatures

Study: PMID:19204204
Link: http://genesigdb.org/genesigdb/signaturedetail.jsp?signatureId=19204204-SupplementaryTable8
Set type: PubMedID
Association: gene-PubMedID associations by PubMedID of publication reporting gene signature
Measurement: association by data aggregation

Genes (48):
- FGFR4 (fibroblast growth factor receptor 4)
- PTTG1 (PTTG1 regulator of sister chromatid separation, securin)
- EXO1 (exonuclease 1)
- KRT5 (keratin 5)
- ESR1 (estrogen receptor 1)
- NAT1 (N-acetyltransferase 1)
- CEP55 (centrosomal protein 55)
- SLC39A6 (solute carrier family 39 member 6)
- GPR160 (G protein-coupled receptor 160)
- MAPT (microtubule associated protein tau)
- PHGDH (phosphoglycerate dehydrogenase)
- PGR (progesterone receptor)
- MYC (MYC proto-oncogene, bHLH transcription factor)
- KRT14 (keratin 14)
- CCNB1 (cyclin B1)
- SFRP1 (secreted frizzled related protein 1)
- CDC20 (cell division cycle 20)
- FOXC1 (forkhead box C1)
- TYMS (thymidylate synthetase)
- CXXC5 (CXXC finger protein 5)
- ANLN (anillin, actin binding protein)
- CDC6 (cell division cycle 6)
- RRM2 (ribonucleotide reductase regulatory subunit M2)
- MYBL2 (MYB proto-oncogene like 2)
- CENPF (centromere protein F)
- BIRC5 (baculoviral IAP repeat containing 5)
- ERBB2 (erb-b2 receptor tyrosine kinase 2)
- TMEM45B (transmembrane protein 45B)
- UBE2C (ubiquitin conjugating enzyme E2 C)
- ACTR3B (actin related protein 3B)
- KIF2C (kinesin family member 2C)
- FOXA1 (forkhead box A1)
- RAB4B (RAB4B, member RAS oncogene family)
- BAG1 (BAG cochaperone 1)
- EGFR (epidermal growth factor receptor)
- MMP11 (matrix metallopeptidase 11)
- KRT17 (keratin 17)
- MDM2 (MDM2 proto-oncogene)
- MELK (maternal embryonic leucine zipper kinase)
- UBE2T (ubiquitin conjugating enzyme E2 T)
- BLVRA (biliverdin reductase A)
- MKI67 (marker of proliferation Ki-67)
- BCL2 (BCL2 apoptosis regulator)
- GRB7 (growth factor receptor bound protein 7)
- ORC6 (origin recognition complex subunit 6)
- CDH3 (cadherin 3)
- MLPH (melanophilin)
- CCNE1 (cyclin E1)
